Relations of Homo sapiens TRIM29 in MSigDB transcription factor motif sets, through Pathway Commons

TRIM29 has its expression controlled by EBF2; JUN; LEF1; RORA; TP53; VDR.